Transcription factor: ZNF443 (zinc finger protein 443)
Species: Homo sapiens
Database: ChEA3 tissue library, lymphatic
Content: genes co-expressed with the factor in samples of this tissue

Co-expressed genes (300):
LDAH, UPRT, POLR2B, CMTR2, CTD-2561J22.2, ZNF501, SMARCAD1, ELMOD2, KCNIP4, TASP1, ZNF132, OTUD6B, ZSWIM3, PARS2, CNOT7, ZNF30, ETAA1, CLP1, FBXO38, UBA6, RPL4P6, MTMR8, WDR35, INTS4, AL513412.1,
RETREG3, DDX20, AC013264.1, RPS4XP17, TRAPPC11, KBTBD4, CTD-3138B18.4, GNPDA2, ZNF678, PIGN, ZNF582, ZNF671, ZNF81, GTF2H1, RBM45, SS18, NUP54, ZNF227, MARCHF7, SRBD1, TRIM34, TBK1, EXOC8, PMS2P5, MIS18BP1,
WDR48, ZNF879, ZNF880, TMEM218, ZNF491, NTAN1P2, ZNF776, DDX52, TRAPPC6B, SDAD1, ACTR8, CCT4P2, TSNAX, PPIP5K2, SIKE1, TPP2, TADA1, THUMPD1, RP13-228J13.5, MAP10, EEF1A1P10, MCTS2, RP11-278C7.1, RP11-631M21.7, M6PR,
RP11-863K10.4, ZNF100, ZNF726, OR3A1, PRPF40A, KRR1, BNIP2, LLFOS-48D6.2, ZKSCAN5, SPICE1, NOL11, DHX15, APLF, ZNF613, CH17-264B6.4, ANKRD13C, ZNF33A, SPRTN, CROT, ZFP3, MTBP, EXOC4, ZNF836, ZNF573, GNL3L,
ZNF654, PTER, TFIP11, PGM2, ATAD1, AC068657.2, SMARCE1, PGBD2, AC096949.1, SUV39H2, PLEKHA8P1, AQR, RPE, LEKR1, SLC25A46, RP11-677M14.6, AC005336.5, VPS35, CFL1P4, PRORP, ZNF33B, RP11-277I20.3, DNA2, SLC35B3, RP4-728D4.3,
STAC, ASCC3, GSKIP, RAB11FIP1, METTL14, DCAF13, FRG1DP, USP38, SDAD1P1, MRPL19, AL022067.1, ANAPC1, MATR3, SNX14, ESCO1, PHIP, GUF1, POLR3B, COMMD3-BMI1, ZNF799, AC104978.1, VMA21, RP11-271K11.5, RANBP6, ARMCX5,
VPS41, PRMT6, CIAO1, ERCC6L, TBC1D29P, PMS2P4, CHCHD4P5, HTR5BP, LARS2, CTD-2583A14.9, EEF1A1P2, TDRKH, MIP, MTND4P14, R3HCC1L, RBM12, AP000866.1, CNOT8, RP11-313P13.4, SNRNP40, NUDCD1, SAMD9, TSSK4, GGT3P, LMAN2L,
UGT1A13P, ZZZ3, BTF3L4P2, PMS2P9, ZBTB9, COMMD10, CCDC43, HAUS6, EFCAB7, CCDC15, SLC67A2, GTF2E1, AC092881.1, POLR3F, SLC10A7, TSTD2, C11orf65, ZNF749, CLASP2, ZNF146, GPALPP1, MED23, CWC27, G3BP1, ZKSCAN4,
GIT2, RP11-90H3.1, EIF4A1P2, AC067945.3, ZNF221, AC078899.3, RP11-849F2.7, GIN1, TOB2P1, TMEM14DP, ZC3H11B, ZSCAN9, EDDM3CP, MORC3, BIN2P1, BCLAF1, HERC2P10, IL27RA, AP1AR, NEDD1, CTD-2192J16.20, ATRX, ZNF790, UBLCP1, SHLD3,
IFNL1, HNRNPK, BTBD8, ZCCHC4, GDI2, HNRNPR, PIGV, ZNF730, GPATCH2, POFUT3, FAM185BP, CICP18, ETNK1, RP11-613C6.4, HACL1, PAPSS1, CPSF2, EEF1A1P32, HSPA8P18, RARS2, CENPQ, ZNF181, SEPSECS, CTD-2514C3.1, FANCM,
RP11-313M3.1, AE000658.25, TMX3, RP11-108O10.8, C22orf15, DENR, EEF1B2P1, SNX4, EFTUD2, ZNF16, ATAD2B, SUMO1P3, MRPL30, ESYT1, TTC27, OVOL3, TYW1, FANCF, MTMR4, TIGD2, CDC42, RP11-973N13.2, DCDC2B, RP11-638I2.10, ALKBH1,
ACTR3, WDHD1, ZNF691, GPR75, CTC-512J14.5, CD164, ZNF75D, RNF34, DDX60, AASDH, SP4, CFAP210, CAPZA1, ZUP1, LTN1, ZCCHC10, IFT88, MTREX, ZNF644, USP1, ECD, EXOC7, TAS2R50, THOC2, HNRNPA1P47
